Relations of Homo sapiens PAN2 in curated interaction databases, through Pathway Commons

PAN2 interacts with ACTB (BioGRID) [PMID 23398456]; ACTC1 (BioGRID) [PMID 23398456]; ACTR3B (BioGRID) [PMID 23398456]; AIFM1 (BioGRID) [PMID 23398456]; AIMP1 (BioGRID) [PMID 23398456]; ALB (BioGRID) [PMID 23398456]; ALYREF (BioGRID) [PMID 23398456]; AP2A2 (BioGRID) [PMID 23398456]; ARCN1 (IntAct/BioGRID) [PMID 19615732]; ARID3A (IntAct/BioGRID) [PMID 27173435]; ARPC1B (BioGRID) [PMID 23398456]; ASF1A (IntAct/BioGRID) [PMID 28514442, 33961781]; ASF1B (IntAct/BioGRID) [PMID 28514442, 33961781]; ATG16L1 (BioGRID) [PMID 37689310]; ATM (BioGRID) [PMID 33097710]; ATP5F1A (BioGRID) [PMID 23398456]; ATP6V1B2 (BioGRID) [PMID 23398456]; BAG2 (BioGRID) [PMID 23398456]; BASP1 (BioGRID) [PMID 23398456]; BCLAF1 (BioGRID) [PMID 23398456]; BOLA2 (BioGRID) [PMID 23398456]; BOLA2B (BioGRID) [PMID 23398456]; BRIX1 (BioGRID) [PMID 23398456]; C15orf39 (IntAct/BioGRID) [PMID 27173435]; CADPS (BioGRID) [PMID 33961781].
PAN2 interacts with CALD1 (BioGRID) [PMID 23398456]; CALM1 (BioGRID) [PMID 23398456]; CALM2 (BioGRID) [PMID 23398456]; CALM3 (BioGRID) [PMID 23398456]; CAPZA1 (BioGRID) [PMID 23398456]; CAPZA2 (BioGRID) [PMID 23398456]; CAPZB (BioGRID) [PMID 23398456]; CCT2 (BioGRID) [PMID 23398456]; CCT3 (BioGRID) [PMID 23398456]; CCT4 (BioGRID) [PMID 23398456]; CCT5 (BioGRID) [PMID 23398456]; CCT6A (BioGRID) [PMID 23398456]; CCT7 (IntAct/BioGRID) [PMID 19615732, 23398456]; CCT8 (BioGRID) [PMID 23398456]; CD59 (BioGRID) [PMID 23398456]; CEP170 (BioGRID) [PMID 23398456]; CFL1 (BioGRID) [PMID 23398456]; CFL2 (BioGRID) [PMID 23398456]; CHCHD3 (BioGRID) [PMID 23398456]; CLASP2 (BioGRID) [PMID 23398456]; CLIC3 (BioGRID) [PMID 33961781]; CLINT1 (BioGRID) [PMID 23398456]; CLNS1A (BioGRID) [PMID 23398456]; CLTA (BioGRID) [PMID 23398456]; CLTB (BioGRID) [PMID 23398456].
PAN2 interacts with CLTC (BioGRID) [PMID 23398456]; CMBL (BioGRID) [PMID 23398456]; CNBP (BioGRID) [PMID 23398456]; CNN2 (BioGRID) [PMID 23398456]; CNN3 (BioGRID) [PMID 23398456]; CNOT1 (DIP) [PMID 21984185]; CNOT10 (DIP) [PMID 21984185]; CNOT2 (DIP) [PMID 21984185]; CNOT3 (DIP) [PMID 21984185]; CNOT6L (DIP) [PMID 21984185]; CNOT7 (DIP) [PMID 21984185]; CNOT9 (DIP/BioGRID) [PMID 21984185, 29395067]; COL1A2 (BioGRID) [PMID 23398456]; CORO1C (BioGRID) [PMID 23398456]; CREBBP (IntAct/BioGRID) [PMID 27173435]; CSF1R (BioGRID) [PMID 23398456]; CTBP1 (IntAct/BioGRID) [PMID 27173435]; CTNNA2 (BioGRID) [PMID 23398456]; CTNNB1 (BioGRID) [PMID 30323974]; CTTN (BioGRID) [PMID 23398456]; DBN1 (BioGRID) [PMID 23398456]; DCD (BioGRID) [PMID 23398456]; DDX21 (BioGRID) [PMID 23398456]; DDX6 (BioGRID) [PMID 35271311]; DHX9 (BioGRID) [PMID 23398456].
PAN2 interacts with DNAJA1 (BioGRID) [PMID 23398456]; DNAJA2 (BioGRID) [PMID 23398456]; DOCK7 (BioGRID) [PMID 23398456]; DSG2 (BioGRID) [PMID 23398456]; DYNLL1 (BIND/HPRD) [PMID 11148209]; EBF3 (IntAct/BioGRID) [PMID 27173435]; EEF1G (BioGRID) [PMID 23398456]; EFHD1 (BioGRID) [PMID 23398456]; EFHD2 (BioGRID) [PMID 23398456]; EFTUD2 (BioGRID) [PMID 23398456]; EIF3B (BioGRID) [PMID 23398456]; EIF3G (BioGRID) [PMID 23398456]; EIF3H (BioGRID) [PMID 23398456]; EIF3I (BioGRID) [PMID 23398456]; EIF4B (BioGRID) [PMID 23398456]; EIF4ENIF1 (IntAct/BioGRID) [PMID 27173435]; ELAVL1 (BioGRID) [PMID 23398456]; ELOB (IntAct/BioGRID) [PMID 19615732]; ELOC (IntAct/BioGRID) [PMID 19615732]; EMD (BioGRID) [PMID 23398456]; ERC1 (BioGRID) [PMID 23398456]; ERF (IntAct/BioGRID) [PMID 27173435]; FAM120C (BioGRID) [PMID 29395067]; FARSA (BioGRID) [PMID 23398456]; FBL (BioGRID) [PMID 23398456].
PAN2 interacts with FLII (BioGRID) [PMID 23398456]; FLNA (BioGRID) [PMID 23398456]; GARRE1 (BioGRID) [PMID 29395067]; GLG1 (BioGRID) [PMID 23398456]; GNAI2 (BioGRID) [PMID 23398456]; GNAI3 (BioGRID) [PMID 23398456]; GNB1 (BioGRID) [PMID 23398456]; GNB2 (BioGRID) [PMID 23398456]; GNB4 (BioGRID) [PMID 23398456]; GNG12 (BioGRID) [PMID 23398456]; GSPT1 (BioGRID) [PMID 35271311]; H1-4 (BioGRID) [PMID 23398456]; H2AZ1 (BioGRID) [PMID 23398456]; H2BC12L (BioGRID) [PMID 23398456]; H4C1 (BioGRID) [PMID 23398456]; H4C11 (BioGRID) [PMID 23398456]; H4C12 (BioGRID) [PMID 23398456]; H4C13 (BioGRID) [PMID 23398456]; H4C14 (BioGRID) [PMID 23398456]; H4C15 (BioGRID) [PMID 23398456]; H4C16 (BioGRID) [PMID 23398456]; H4C2 (BioGRID) [PMID 23398456]; H4C3 (BioGRID) [PMID 23398456]; H4C4 (BioGRID) [PMID 23398456]; H4C5 (BioGRID) [PMID 23398456].
PAN2 interacts with H4C6 (BioGRID) [PMID 23398456]; H4C8 (BioGRID) [PMID 23398456]; H4C9 (BioGRID) [PMID 23398456]; HADHA (BioGRID) [PMID 23398456]; HADHB (BioGRID) [PMID 23398456]; HBA1 (BioGRID) [PMID 23398456]; HBA2 (BioGRID) [PMID 23398456]; HBB (BioGRID) [PMID 23398456]; HELZ (IntAct/BioGRID) [PMID 27173435]; HMGA1 (BioGRID) [PMID 23398456]; HNF4A (BIND) [PMID 14988562]; HNRNPA1 (BioGRID) [PMID 23398456]; HNRNPA2B1 (BioGRID) [PMID 23398456]; HNRNPA3 (BioGRID) [PMID 23398456]; HNRNPAB (BioGRID) [PMID 23398456]; HNRNPC (BioGRID) [PMID 23398456]; HNRNPD (BioGRID) [PMID 23398456]; HNRNPH1 (BioGRID) [PMID 23398456]; HNRNPM (BioGRID) [PMID 23398456]; HNRNPU (BioGRID) [PMID 23398456]; HOXA3 (BioGRID) [PMID 23398456]; HSP90AA1 (BioGRID) [PMID 23398456]; HSP90AB1 (BioGRID) [PMID 23398456]; HSPA1A (BioGRID) [PMID 23398456]; HSPA1B (BioGRID) [PMID 23398456].
PAN2 interacts with HSPA5 (BioGRID) [PMID 23398456]; HSPA7 (BioGRID) [PMID 23398456]; HSPA8 (BioGRID) [PMID 23398456]; HSPA9 (BioGRID) [PMID 23398456]; HSPD1 (BioGRID) [PMID 23398456]; IGF2BP1 (BioGRID) [PMID 23398456]; INA (BioGRID) [PMID 23398456]; IRS4 (BioGRID) [PMID 23398456]; IVNS1ABP (BioGRID) [PMID 23398456]; JUP (BioGRID) [PMID 23398456]; KCTD5 (BioGRID) [PMID 23398456]; KIAA1671 (IntAct/BioGRID) [PMID 27173435]; KIF11 (BioGRID) [PMID 23398456]; KIF14 (BioGRID) [PMID 31586073]; KIF20A (BioGRID) [PMID 31586073]; KRT1 (BioGRID) [PMID 23398456]; KRT10 (BioGRID) [PMID 23398456]; KRT18 (BioGRID) [PMID 23398456]; KRT19 (BioGRID) [PMID 23398456]; KRT2 (BioGRID) [PMID 23398456]; KRT6A (BioGRID) [PMID 23398456]; KRT8 (BioGRID) [PMID 23398456]; KRT9 (BioGRID) [PMID 23398456]; LGALS8 (BioGRID) [PMID 23398456]; LIMA1 (BioGRID) [PMID 23398456].
PAN2 interacts with LMNB2 (BioGRID) [PMID 23398456]; LRCH3 (BioGRID) [PMID 23398456]; LRRFIP2 (BioGRID) [PMID 23398456]; LSM1 (IntAct/BioGRID) [PMID 27173435]; LYN (BioGRID) [PMID 23398456]; LZTS2 (BioGRID) [PMID 23398456, 29395067]; MAP1B (BioGRID) [PMID 23398456]; MARCKSL1 (BioGRID) [PMID 23398456]; MARF1 (IntAct/BioGRID) [PMID 27173435]; MATR3 (BioGRID) [PMID 23398456]; MEX3A (BioGRID) [PMID 36112059]; MEX3B (BioGRID) [PMID 29395067]; MEX3C (BioGRID) [PMID 26471122]; MKRN2 (BioGRID) [PMID 29395067]; MPRIP (BioGRID) [PMID 23398456]; MRE11 (BioGRID) [PMID 23398456]; MRPL39 (IntAct/BioGRID) [PMID 19615732]; MT1M (BioGRID) [PMID 23398456]; MYCBP (BioGRID) [PMID 23398456]; MYH10 (BioGRID) [PMID 23398456]; MYH14 (BioGRID) [PMID 23398456]; MYH9 (BioGRID) [PMID 23398456]; MYL12B (BioGRID) [PMID 23398456]; MYL6 (BioGRID) [PMID 23398456]; MYL6B (BioGRID) [PMID 23398456].
PAN2 interacts with MYO10 (BioGRID) [PMID 23398456]; MYO18A (BioGRID) [PMID 23398456]; MYO1B (BioGRID) [PMID 23398456]; MYO1C (BioGRID) [PMID 23398456]; MYO1D (BioGRID) [PMID 23398456]; MYO1E (BioGRID) [PMID 23398456]; MYO5A (BioGRID) [PMID 23398456]; MYO5B (BioGRID) [PMID 23398456]; MYO5C (BioGRID) [PMID 23398456]; MYO6 (BioGRID) [PMID 23398456]; NCL (BioGRID) [PMID 23398456]; NEUROG1 (BioGRID) [PMID 23398456]; NEXN (BioGRID) [PMID 23398456]; NHERF2 (BioGRID) [PMID 33961781]; NISCH (IntAct/BioGRID) [PMID 27173435]; NOLC1 (BioGRID) [PMID 23398456]; NONO (BioGRID) [PMID 23398456]; NPM1 (BioGRID) [PMID 23398456]; NSMCE2 (BioGRID) [PMID 23398456]; NUP50 (IntAct/BioGRID) [PMID 27173435]; NUP93 (IntAct/BioGRID) [PMID 19615732]; OFD1 (BioGRID) [PMID 23398456]; PABPC1 (BioGRID/HPRD) [PMID 14583602, 17785442, 18056425, 23398456, 29395067, 31104843]; PABPC4 (BioGRID) [PMID 23398456, 35271311]; PACSIN3 (BioGRID) [PMID 23398456].
PAN2 interacts with PAIP2 (BioGRID) [PMID 29395067]; PAN3 (IntAct/DIP/BioGRID/HPRD) [PMID 14583602, 18056425, 19615732, 23398456, 24880343, 33961781]; PARP1 (BioGRID) [PMID 23398456]; PAWR (BioGRID) [PMID 23398456]; PCBP1 (BioGRID) [PMID 23398456]; PCGF3 (IntAct/BioGRID) [PMID 27173435]; PCGF5 (IntAct/BioGRID) [PMID 27173435]; PCM1 (BioGRID) [PMID 23398456]; PFDN2 (IntAct/BioGRID) [PMID 19615732]; PKM (BioGRID) [PMID 23398456]; PLEC (IntAct/BioGRID) [PMID 19615732, 23398456]; POLDIP3 (BioGRID) [PMID 23398456]; POM121 (IntAct/BioGRID) [PMID 27173435]; POM121C (IntAct/BioGRID) [PMID 27173435]; PPM1B (BioGRID) [PMID 23398456]; PPP1CB (BioGRID) [PMID 23398456]; PPP1R12A (BioGRID) [PMID 23398456]; PPP1R12B (BioGRID) [PMID 23398456]; PPP2R5B (BioGRID) [PMID 23398456]; PRKDC (BioGRID) [PMID 23398456]; PRMT5 (BioGRID) [PMID 23398456]; PRNP (BioGRID) [PMID 23398456]; PRRC2A (BioGRID) [PMID 29395067]; PSMC5 (BioGRID) [PMID 23398456]; PTMA (BioGRID) [PMID 23398456].
PAN2 interacts with PTPRD (BioGRID) [PMID 23398456]; QSOX2 (BioGRID) [PMID 23398456]; RAD50 (BioGRID) [PMID 23398456]; RAI14 (BioGRID) [PMID 23398456]; RAN (BioGRID) [PMID 23398456]; RARA (BioGRID) [PMID 23398456]; RBBP4 (BioGRID) [PMID 23398456]; RBBP8 (BioGRID) [PMID 33097710]; RBCK1 (BioGRID) [PMID 23105109]; RBM10 (BioGRID) [PMID 23398456]; RBMX (BioGRID) [PMID 23398456]; RCN2 (BioGRID) [PMID 23398456]; RET (BioGRID) [PMID 23398456]; RIOK1 (BioGRID) [PMID 23398456]; RNF144B (BioGRID) [PMID 23105109]; RNF2 (IntAct/BioGRID) [PMID 27173435]; RPA1 (BioGRID) [PMID 23398456]; RPA2 (BioGRID) [PMID 23398456]; RPL10 (BioGRID) [PMID 23398456]; RPL10A (BioGRID) [PMID 23398456]; RPL11 (BioGRID) [PMID 23398456]; RPL12 (BioGRID) [PMID 23398456]; RPL13 (BioGRID) [PMID 23398456]; RPL13A (BioGRID) [PMID 23398456]; RPL14 (BioGRID) [PMID 23398456].
PAN2 interacts with RPL15 (BioGRID) [PMID 23398456]; RPL17 (BioGRID) [PMID 23398456]; RPL18 (BioGRID) [PMID 23398456]; RPL18A (BioGRID) [PMID 23398456]; RPL19 (BioGRID) [PMID 23398456]; RPL21 (BioGRID) [PMID 23398456]; RPL22 (BioGRID) [PMID 23398456]; RPL23 (BioGRID) [PMID 23398456]; RPL23A (BioGRID) [PMID 23398456]; RPL24 (BioGRID) [PMID 23398456]; RPL26 (BioGRID) [PMID 23398456]; RPL26L1 (BioGRID) [PMID 23398456]; RPL27 (BioGRID) [PMID 23398456]; RPL27A (BioGRID) [PMID 23398456]; RPL28 (BioGRID) [PMID 23398456]; RPL29 (BioGRID) [PMID 23398456]; RPL3 (BioGRID) [PMID 23398456]; RPL30 (BioGRID) [PMID 23398456]; RPL31 (BioGRID) [PMID 23398456]; RPL32 (BioGRID) [PMID 23398456]; RPL34 (BioGRID) [PMID 23398456]; RPL35 (BioGRID) [PMID 23398456]; RPL35A (BioGRID) [PMID 23398456]; RPL36 (BioGRID) [PMID 23398456]; RPL36A (BioGRID) [PMID 23398456].
PAN2 interacts with RPL37 (BioGRID) [PMID 23398456]; RPL37A (BioGRID) [PMID 23398456]; RPL38 (BioGRID) [PMID 23398456]; RPL4 (BioGRID) [PMID 23398456]; RPL5 (BioGRID) [PMID 23398456]; RPL6 (BioGRID) [PMID 23398456]; RPL7 (BioGRID) [PMID 23398456]; RPL7A (BioGRID) [PMID 23398456]; RPL8 (BioGRID) [PMID 23398456]; RPL9 (BioGRID) [PMID 23398456]; RPL9P7 (BioGRID) [PMID 23398456]; RPL9P8 (BioGRID) [PMID 23398456]; RPLP0 (BioGRID) [PMID 23398456]; RPLP2 (BioGRID) [PMID 23398456]; RPS10 (BioGRID) [PMID 23398456]; RPS11 (BioGRID) [PMID 23398456]; RPS12 (BioGRID) [PMID 23398456]; RPS14 (BioGRID) [PMID 23398456]; RPS15A (BioGRID) [PMID 23398456]; RPS16 (BioGRID) [PMID 23398456]; RPS17 (BioGRID) [PMID 23398456]; RPS18 (BioGRID) [PMID 23398456]; RPS19 (BioGRID) [PMID 23398456]; RPS2 (BioGRID) [PMID 23398456]; RPS23 (BioGRID) [PMID 23398456].
PAN2 interacts with RPS24 (BioGRID) [PMID 23398456]; RPS25 (BioGRID) [PMID 23398456]; RPS26 (BioGRID) [PMID 23398456]; RPS27 (BioGRID) [PMID 23398456]; RPS27A (BioGRID) [PMID 23398456]; RPS3 (BioGRID) [PMID 23398456]; RPS3A (BioGRID) [PMID 23398456]; RPS4X (BioGRID) [PMID 23398456]; RPS5 (BioGRID) [PMID 23398456]; RPS6 (BioGRID) [PMID 23398456]; RPS7 (BioGRID) [PMID 23398456]; RPS8 (BioGRID) [PMID 23398456]; RPS9 (BioGRID) [PMID 23398456]; RRAS2 (BioGRID) [PMID 23398456]; RRP1 (BioGRID) [PMID 23398456]; RUVBL1 (BioGRID) [PMID 23398456]; RUVBL2 (BioGRID) [PMID 23398456]; SART1 (BioGRID) [PMID 23398456]; SEC16A (BioGRID) [PMID 23398456]; SERBP1 (BioGRID) [PMID 23398456]; SF3A2 (BioGRID) [PMID 23398456]; SF3B6 (BioGRID) [PMID 23398456]; SFPQ (BioGRID) [PMID 23398456]; SH3BGRL2 (BioGRID) [PMID 23398456]; SMN1 (BioGRID) [PMID 23398456].
PAN2 interacts with SMN2 (BioGRID) [PMID 23398456]; SMPDL3B (BioGRID) [PMID 23398456]; SNAI1 (BioGRID) [PMID 31911859]; SNRNP27 (BioGRID) [PMID 23398456]; SNRNP70 (BioGRID) [PMID 23398456]; SNRPB (BioGRID) [PMID 23398456]; SNRPD1 (BioGRID) [PMID 23398456]; SNRPD2 (BioGRID) [PMID 23398456]; SNRPD3 (BioGRID) [PMID 23398456]; SOWAHA (IntAct/BioGRID) [PMID 27173435]; SPECC1 (BioGRID) [PMID 23398456]; SPECC1L (BioGRID) [PMID 23398456]; SPTAN1 (BioGRID) [PMID 23398456]; SPTBN1 (BioGRID) [PMID 23398456]; SQSTM1 (BioGRID) [PMID 23398456]; SRP14 (BioGRID) [PMID 23398456]; SRRM2 (BioGRID) [PMID 23398456]; SRSF1 (BioGRID) [PMID 23398456]; SRSF3 (BioGRID) [PMID 23398456]; SRSF6 (BioGRID) [PMID 23398456]; SRSF7 (BioGRID) [PMID 23398456]; SRSF8 (BioGRID) [PMID 23398456]; SSBP1 (BioGRID) [PMID 23398456]; STING1 (BioGRID) [PMID 27801882]; STK38L (BioGRID) [PMID 23398456].
PAN2 interacts with STMN1 (BioGRID) [PMID 23398456]; SVIL (BioGRID) [PMID 23398456]; TCOF1 (BioGRID) [PMID 23398456]; TCP1 (BioGRID) [PMID 23398456]; TET2 (BioGRID) [PMID 23398456]; TFAM (BioGRID) [PMID 23398456]; THRAP3 (BioGRID) [PMID 23398456]; TIMM50 (BioGRID) [PMID 23398456]; TJP1 (BioGRID) [PMID 23398456]; TMOD1 (BioGRID) [PMID 23398456]; TMOD2 (BioGRID) [PMID 23398456]; TMOD3 (BioGRID) [PMID 23398456]; TNRC6A (BioGRID) [PMID 21984185]; TNRC6B (BioGRID) [PMID 29395067]; TNRC6C (IntAct/DIP/BioGRID) [PMID 21981923, 21984184, 21984185, 29395067]; TOB1 (BioGRID) [PMID 17785442]; TOB2 (BioGRID) [PMID 17785442]; TP53 (BioGRID) [PMID 23398456]; TPM1 (BioGRID) [PMID 23398456]; TPM3 (BioGRID) [PMID 23398456]; TPM3P4 (BioGRID) [PMID 23398456]; TPM4 (BioGRID) [PMID 23398456]; TRAFD1 (BioGRID) [PMID 23398456]; TRIM21 (BioGRID) [PMID 23398456]; TRIM35 (BioGRID) [PMID 23105109].
PAN2 interacts with TUBA1A (BioGRID) [PMID 23398456]; TUBA1B (BioGRID) [PMID 23398456]; TUBB (BioGRID) [PMID 23398456]; TUBB4B (BioGRID) [PMID 23398456]; TUFM (BioGRID) [PMID 23398456]; TWF2 (IntAct) [PMID 17353931]; TXN (BioGRID) [PMID 23398456]; UACA (BioGRID) [PMID 23398456]; UBTD1 (BioGRID) [PMID 23398456]; VBP1 (IntAct/BioGRID) [PMID 19615732]; VIM (BioGRID) [PMID 23398456]; WDR77 (BioGRID) [PMID 23398456]; XRN2 (BioGRID) [PMID 23398456]; YBX1 (BioGRID) [PMID 23398456]; YBX3 (BioGRID) [PMID 23398456]; YES1 (BioGRID) [PMID 23398456]; YTHDF1 (BioGRID) [PMID 29395067]; YTHDF2 (BioGRID) [PMID 29395067]; YTHDF3 (BioGRID) [PMID 29395067]; YWHAE (BioGRID) [PMID 23398456]; ZEB1 (BioGRID) [PMID 29119051]; ZFP36 (BioGRID) [PMID 21078877, 29395067]; ZNF234 (BioGRID) [PMID 23398456]; ZNG1B (IntAct/BioGRID) [PMID 19615732]; ZRANB1 (BioGRID) [PMID 33853758].
PAN2 is in a complex with PAN3 (IntAct) [PMID 14681455, 23932717, 28559491, 34594027].